Organism: Caenorhabditis elegans
Source: WormBase phenotype annotations

Genes whose perturbation gives this phenotype (2):
- ama-1 (DNA-directed RNA polymerase II subunit RPB1): (allele) WBPaper00000654; (allele) WBPaper00001354; (allele) WBPaper00040140
- ama-2: (allele) WB:WBVar00088656

Phenotype: alpha amanitin resistant
Animals fail to respond to the concentration of alpha amanitin that elicits a response in control animals. Alternatively, animals require increased concentration or longer exposure to this compound to elicit the response compared to control animals.
Identifier: WBPhenotype:0000089
Parent terms: is a drug resistant; is a chemical resistant
